# Myocardial Diseases, Secondary

Organism: Homo sapiens
Source: DisGeNET, all sources
Class: Disease or Syndrome

Score 0.3 or more (69):
- TNF (tumor necrosis factor)
- DMD (dystrophin)
- TMEM70 (transmembrane protein 70)
- ADCY5 (adenylate cyclase 5)
- ADCYAP1 (adenylate cyclase activating polypeptide 1)
- ADORA2A (adenosine A2a receptor)
- PARP1 (poly(ADP-ribose) polymerase 1)
- ADRB2 (adrenoceptor beta 2)
- GRK2 (G protein-coupled receptor kinase 2)
- AGT (angiotensinogen)
- AKT1 (AKT serine/threonine kinase 1)
- APP (amyloid beta precursor protein)
- FAS (Fas cell surface death receptor)
- FASLG (Fas ligand)
- AQP2 (aquaporin 2)
- ATF3 (activating transcription factor 3)
- AVP (arginine vasopressin)
- AVPR2 (arginine vasopressin receptor 2)
- BDKRB2 (bradykinin receptor B2)
- CAT (catalase)
- CBR1 (carbonyl reductase 1)
- CS (citrate synthase)
- MAPK14 (mitogen-activated protein kinase 14)
- CYP2C9 (cytochrome P450 family 2 subfamily C member 9)
- EDN1 (endothelin 1)
- EPO (erythropoietin)
- HGF (hepatocyte growth factor)
- HSPD1 (heat shock protein family D (Hsp60) member 1)
- HSPE1 (heat shock protein family E (Hsp10) member 1)
- IL1A (interleukin 1 alpha)
- IL1B (interleukin 1 beta)
- IL4 (interleukin 4)
- IL6 (interleukin 6)
- ITGB1 (integrin subunit beta 1)
- LDHA (lactate dehydrogenase A)
- LPL (lipoprotein lipase)
- MAPT (microtubule associated protein tau)
- MAP3K5 (mitogen-activated protein kinase kinase kinase 5)
- MT-CO1 (mitochondrially encoded cytochrome c oxidase I)
- MYBPC3 (myosin binding protein C3)
- NDUFS2 (NADH:ubiquinone oxidoreductase core subunit S2)
- NDUFV2 (NADH:ubiquinone oxidoreductase core subunit V2)
- NPPB (natriuretic peptide B)
- OLR1 (oxidized low density lipoprotein receptor 1)
- PDK2 (pyruvate dehydrogenase kinase 2)
- POMC (proopiomelanocortin)
- PPARD (peroxisome proliferator activated receptor delta)
- PPP1R1A (protein phosphatase 1 regulatory inhibitor subunit 1A)
- PRKAA2 (protein kinase AMP-activated catalytic subunit alpha 2)
- PRKCE (protein kinase C epsilon)
- MAPK1 (mitogen-activated protein kinase 1)
- MAPK3 (mitogen-activated protein kinase 3)
- MAPK11 (mitogen-activated protein kinase 11)
- PSEN1 (presenilin 1)
- PTGS2 (prostaglandin-endoperoxide synthase 2)
- SGCB (sarcoglycan beta)
- SGCD (sarcoglycan delta)
- SOD2 (superoxide dismutase 2)
- STAT3 (signal transducer and activator of transcription 3)
- THPO (thrombopoietin)
- TLR2 (toll like receptor 2)
- TNNI3 (troponin I3, cardiac type)
- TNNT2 (troponin T2, cardiac type)
- YWHAH (tyrosine 3-monooxygenase/tryptophan 5-monooxygenase activation protein eta)
- MYOT (myotilin)
- SCO2 (synthesis of cytochrome C oxidase 2)
- RHOJ (ras homolog family member J)
- EPG5 (ectopic P-granules 5 autophagy tethering factor)
- TRIM63 (tripartite motif containing 63)

Score 0.1 to 0.3 (24):
ADAM10, ATP5F1B, CASR, DES, ACSL1, FKBP1B, GOT1, UTS2R, IFNG, IGF1R, ITGA7, LRP1, MIF, NOS1, NOS3, PDE2A, RAD51, CCL2, TIMP2, TP53, TXN, XDH, PPARGC1A, UTS2

Score below 0.1, mostly text-mined (8):
MYH7 APRT ACE LAMP2 MFAP1 SLC5A1 TAFAZZIN MGA

UMLS: C0036529
